Organism: Bos taurus
Source: Gene Ontology annotations
Aspect: biological process
Evidence codes: IEA electronic annotation

Genes annotated directly (1):
- SAR1B (secretion associated Ras related GTPase 1B): involved in, IEA

Further genes annotated to more specific terms (6):
INHBA, INS, KCNQ1, LEP, NOS2, WNK4

GO term: lipid export from cell
The directed movement of a lipid from a cell, into the extracellular region.
Identifier: GO:0140353
Parent terms: is a lipid transport; is a export from cell
Child terms with annotated genes: prostaglandin secretion (2); steroid hormone secretion (4)
